Organism: Homo sapiens
Source: Enrichr library ARCHS4 Kinases Coexp
Set type: genes whose expression correlates most with the named gene across public RNA-seq samples
Resource: http://amp.pharm.mssm.edu/archs4

Genes (299):
ABC14-864958H18.2, ABHD5, AC093616.4, AC144530.1, ACP1, ACTR3, ADAM10, ADRB2, AGO4, ALG8, ALKBH8, ANAPC7, ANP32E, ANXA5, ARF6, ARK2N, ARMC1, ARPC5, ATP6V1E2, BAG4, BCL10, BDP1P, BIRC2, BZW1, BZW1P2,
C16orf86, C1GALT1C1, C21orf91, C6orf62, C7, CAPZA1, CAPZA2, CASP2, CASP4, CASP8AP2, CCRL2, CCT5, CCT8, CD58, CEP57, CEP95, CFAP97, CLLU1-AS1, CLPX, CNN2P4, CNTLN, COMMD8, CSNK1G2P1, CTB-167G5.7, DCAF13,
DCUN1D1, DDIAS, DDX3X, DDX5, DEFB108B, DHX15, DLD, DMXL1, DNTTIP2, DPH3, DYNAP, EEIG2, EIF2S1, EIF4E, EIF5, EIF5A2, ERP44, EVI2A, FAM149B1, FAM184B, FAM47C, FBXL5, FBXO28, FCF1P2, FGFR1OP2,
G3BP1, GIT2, GLULP5, GNS, GOLT1B, GPHRB, GPN1, GPR141, GPR18, GPR65, GPX1P2, GTF3C3, GXYLT1P4, HAT1, HSPA8, HSPA8P4, IL15, IL2RG, IL9R, IL9RP3, ING3, INTS7, IQGAP1, ITGB1BP1, JAK2,
JMY, KLHL28, LAMP2, LEMD3, LHX3, LL22NC03-80A10.6, LPGAT1, LRRC70, LTA4H, LYPLA1, LYSMD3, MAD2L1, MAP3K2, MARCHF7, MASTL, MAT2B, MCFD2P1, MCTP2, MED21, METTL1, MIER1, MMADHC, MOB1A, MORF4L1, MORF4L1P1,
MOSPD1, MPHOSPH9, MRPS18AP1, MTCO3P9, MTND4P11, MTREX, MYL12A, NAA50, NAE1, NAMPTP1, NARS2, NBN, NEDD1, NEMP2, NIPSNAP3A, NOP58, NPIPB9, NRXN1, NUS1, NXPH2, NXT2, OPN1SW, OSTM1, PAPOLA, PARP8,
PCMTD1, PCNP, PFN4, PIK3CA, PIK3CG, PIP4K2A, PJA2, PLAGL1, PLEKHF2, PLSCR1, POLR2MP1, PPP1R15B, PPP2R3C, PPP6R3, PRDX3, PRMT3, PSMA3, PSMA4, PSMA5, PSMD12, PSMG2, PTBP2, PTPRC, QNG1, RAB1C,
RAB8B, RAP1B, RAP2B, RASSF3, RBBP4P4, RBBP8, RCBTB2, RFX5, RLIMP2, RNASEH1, RNF112, RO60, RP1-179N16.3, RP11-109N23.5, RP11-12M9.4, RP11-30L15.4, RP11-310A13.2, RP11-337A23.5, RP11-395L14.17, RP11-451O13.1, RP11-484D2.3, RP11-500M8.7, RP11-549L6.2, RP11-611O2.3, RP11-62H7.2,
RP11-671E7.1, RP11-713H12.1, RP11-713H12.2, RP11-793H13.12, RP4-669P10.19, RP4-673D20.3, RP4-738P11.3, RP5-1041C10.3, RPL23AP78, RPL36AP33, RPS4XP4, RPSAP1, RRM2B, RSL24D1P9, SAMSN1, SCN10A, SCRN3, SDCBP, SDHB, SELENOT, SENP2, SETP17, SGCG, SH3BGRL, SHOC2,
SLC25A19, SLC25A5, SLC25A5P3, SLU7, SMG1P2, SMG1P5, SNX4, SOS1, SPAM1, SPTY2D1, SRP19, SRSF3, SSR1, ST6GALNAC4P1, STAT4, STK17B, STXBP3, SUCO, SUPT3H, SYPL1, TANK, TAS2R18P, TAS2R30, TBL1XR1, TENT2,
TFB2M, THAP12P9, THSD1, TIGAR, TLK1, TM4SF18, TMED2, TMX1, TNFAIP8, TOMM70, TOR1AIP1, TPT1P11, TRAJ27, TRAJ31, TRAPPC13, TRAV3, TRIAP1, TRMT61B, TTC1, TTC21B, TUT7, TXK, UBA3, UBE2V1, UBE4A,
UBR2, UGCG, UHMK1, USP25, USP40, UTP14A, VPS26A, WAPL, WASHC4, WDR3, WDR75, WTAP, XCL2, YWHAZ, ZBTB2, ZCCHC10, ZDHHC20P1, ZFX, ZMPSTE24, ZNF222, ZNF267, ZNF429, ZNF680, ZSCAN32

Set: TBK1 human kinase ARCHS4 coexpression
